cyp4f3
Homo sapiens, Harmonizome dataset GeneRIF Biological Term Annotations

cytochrome P450, family 4, subfamily F, polypeptide 3. This gene, CYP4F3, encodes a member of the cytochrome P450 superfamily of enzymes. The cytochrome P450 proteins are monooxygenases which catalyze many reactions involved in drug metabolism and synthesis of cholesterol, steroids and other lipids. This protein localizes to the endoplasmic reticulum. The enzyme starts the process of inactivating and degrading leukotriene B4, a potent mediator of inflammation. This gene is part of a cluster of cytochrome P450 genes on chromosome 19. Another member of this family, CYP4F8, is approximately 18 kb away. Three transcript variants encoding two different isoforms have been found for this gene. [provided by RefSeq, Nov 2010] (NCBI Entrez Gene Database, 4051)

Set type: biological term
Association: gene-biological term associations from literature-supported statements describing functions of genes
Measurement: association by literature curation

Genes (2):
FADS2, CYP4F3
